pharynx slippery
Caenorhabditis elegans, WormBase phenotype annotations

Failure of pharyngeal contractions to trap and transport bacteria posteriorly. In C. elegans this defect results in a distention of the pharyngeal lumen.

Identifier: WBPhenotype:0000335
Parent terms: is a pharyngeal pumping variant
Child terms with annotated genes: isthmus corpus slippery (5)

Genes whose perturbation gives this phenotype (6):
- eat-15: (allele) WBPaper00001709
- H30A04.2 (ncRNA): (allele) WBPaper00003907
- eat-4 (Major facilitator superfamily (MFS) profile domain-containing protein;putative vesicular glutamate transporter eat-4): (allele) WBPaper00001709
- gpb-2 (Guanine nucleotide-binding protein subunit beta-2): (allele) WBPaper00001709
- eat-13: (allele) WBPaper00001709
- eat-20 (Abnormal pharyngeal pumping eat-20): (allele) WBPaper00003907

Further genes annotated to more specific terms (4):
- eat-10
- eat-16 (RGS domain-containing protein;Regulator of G-protein signaling 7)
- eat-17 (Rab GTPase-activating protein eat-17)
- unc-36 (Voltage-dependent calcium channel unc-36)
